# ZNF135 (zinc finger protein 135)

Organism: Homo sapiens
Source: ChEA3 tissue library, osteoblast
Content: genes co-expressed with the factor in samples of this tissue

Co-expressed genes (300):
SH3BP5, ABCA2, SIPA1L1, NBPF12, ACOX2, PTPN21, KIAA0753, MARF1, IQSEC1, ZNF577, ZNF558, FAM20B, SPIN3, SH3YL1, FHIP1B, GON4L, IDS, ZFP3, ZNF841, MAP1A, ZNF528, RALGAPB, ZNF224, ZFP28, RP11-295K3.1,
CCDC191, ZKSCAN1, ZNF10, LMLN, SEL1L, BICRAL, GLG1, FYRD1, ITGBL1, ZNF248, TMEM131, OGA, INTS3, ACAD11, ZNF404, CTSO, CYP2E1, SIK3, HGSNAT, BRD10, DCAF5, PIGG, KIAA1671, IFITM10, KRIT1,
RAPH1, ARHGAP32, KIAA0232, SAMD9L, RNPC3, ZNF607, NAPEPLD, PHLDB1, PPIP5K1, ITGB5, CSAD, TMED10, NPIPB4, PDCD6IP, ARMCX2, ZNF667, CCPG1, BMPR2, ZNF662, ZNF44, MMAA, ZNF334, DMTF1, RP4-800G7.2, POGZ,
ZNF605, CRMP1, ZNF329, ZNF84, ZFP62, RP11-927P21.5, ITFG1, RNF146, ANKRD29, ZFP90, AKAP11, HEG1, FAM13B, DENND6B, ATRN, SLC23A2, TARBP1, KMT2E, FGF14, SNX19, ZNF83, RABGEF1, SOS1, SAXO4, LRRC37A3,
AF011889.5, CMTR2, CLCC1, TTC21A, TGOLN2, BRAF, CLCN3, MAN2A2, WNK1, GALNT12, NCSTN, PLGLB1, SLC9A5, ZNF441, EXOC6B, LUM, MTMR11, CLBA1, ZNF117, PPIEL, MEGF6, ZNF337, CRIPAK, FNBP4, GPCPD1,
DSTNP1, GLIS2, C6orf89, OGT, PTPRM, ZKSCAN8, RP11-295P9.13, PTTG1IP, RP4-631H13.6, KLC1, HYDIN2, LRRC37A16P, TK2, MIA3, AC138969.4, TAF1, SKI, NFAT5, ZNF846, ZNF418, EIF4G3, SLC25A27, RP11-1212A22.4, GOLM2, ZNF160,
CLIP1, TRIM66, RNF170, SP1, TEP1, CEP126, SIDT2, MAP9, GS1-124K5.10, ZNF415, CEP164, CIART, NSD3, NFE2L1, MPDZ, QRICH2, CROT, RIMKLB, RCOR3, NAALADL2, RNF103, ARHGEF37, SPIRE1, HSPA12A, RBM5,
DCAF8, RP11-419C5.2, ANK2, FKBP9, ZNF621, TTLL3, RP11-49C9.2, SUPT7L, AC005517.3, FBN1, PEAK1, UNC5B, RP13-104F24.1, TLR6, MICAL3, UBN2, EZH1, BMI1, SESTD1, GOLGA6L5P, GTF2I, GLT8D1, DOCK5, RP11-266K4.1, ZNF615,
COL8A2, DOP1A, ZNF470, ZNF449, ADD3, LIMA1, CTD-2623N2.3, PJVK, IFT172, NBPF11, GOLGA8N, FCHSD2, PREPL, PKD2, DSTYK, SLC25A36, RBM33, SUMF1, ADCY6, FBXO11, AC009120.3, EPDR1, AGO4, DUSP18, KIDINS220,
VPS36, NHLRC3, GOLGA8B, SYT11, ATOSA, RGL4, PLBD2, ZNF251, RP13-104F24.3, TAB3, POLI, FUCA1, ZNF559, ATP11A, ARNT, KIF3A, FANK1, ATP6AP2, PCDHGA2, TMX4, CRYGS, ZMIZ1, RUFY3, FBXL17, ZNF25,
CAPRIN2, YAP1, GPR107, TMEM260, ZXDC, IFNAR1, ZDHHC21, RAPGEF2, TP53BP1, NEO1, MYSM1, SGMS2, MDGA1, USP40, TTC13, SCARB2, RP11-632K20.7, LONP2, TLR1, PLEKHM3, ASAP2, ADPRH, MATCAP1, MFSD1, AL513122.1,
NPIPA1, ZSCAN18, TMEM43, TTC3P1, TUBE1, KLF8, SLC23A3, ZNF234, SLC4A4, ZNF229, ARHGEF10, AC008810.1, AL135745.1, WSB1, MZF1, UBE2G2, TMPRSS9, ZFYVE28, NFE2L2, ERV3-1, TTC14, LRP1, WDR26, POMT1, ZNF883
